20220088-SuppTable2a
Homo sapiens, Harmonizome dataset GeneSigDB Published Gene Signatures

Study: PMID:20220088
Link: http://genesigdb.org/genesigdb/signaturedetail.jsp?signatureId=20220088-SuppTable2a
Set type: PubMedID
Association: gene-PubMedID associations by PubMedID of publication reporting gene signature
Measurement: association by data aggregation

Genes (103):
ANPEP, BAX, BCL2L1, BMP7, CASP3, CASP8, CCL17, CCL2, CCL20, CCL22, CCL27, CCL3, CCL4, CCL5, CCR1, CCR2, CCR6, CCR7, CD14, CD1A, CD1D, CD2, CD207, CD209, CD300LF,
CD33, CD36, CD40, CD44, CD58, CD68, CD80, CD83, CD86, CDH1, CDKN1C, CEACAM6, CSF1, CSF2, CSF2RA, CTNNB1, CXCL11, CXCL14, CXCL8, DUSP4, FADD, FAS, FASLG, FLT3, FLT3LG,
FSCN1, HOXB7, HRAS, ICAM1, IFNG, IL10, IL17A, IL1A, IL1B, IL1R1, IL2, IL22, IL2RA, IL3, IL4, IL6, ITGA4, ITGAM, ITGAX, JAG1, JAG2, JAK3, LAMP3, MDM2, MKI67,
MMP1, MMP12, MMP9, MYC, NRP1, PCNA, PERP, S100A7, S100A8, S100A9, SELPLG, SIGLEC1, SMAD2, SMAD3, SMYD3, SOCS3, SPP1, STAT1, TERT, TGFB1, TIMP2, TLR2, TLR4, TNF, TNFRSF11B,
TNFSF11, TP53, VNN1
